Organism: Homo sapiens
Source: Harmonizome dataset DISEASES Text-mining Gene-Disease Association Evidence Scores
Set type: disease
Association: gene-disease associations from automated text-mining of biomedical literature
Measurement: association by text-mining

Genes (51):
F9, F8, F3, F7, F2, VWF, TIMD4, SERPINC1, DBP, ENO3, ST14, PROS1, TMPRSS13, F12, ANOS1, F10, CKM, ONECUT2, AASDHPPT, RD3, ITSN2, TUB, KRT31, SLC71A1, ACTB,
ONECUT1, ACTG1, F5, HLF, TFPI, NAGPA, BLTP1, CD4, XG, ALB, UGT1A6, TNFSF18, GGCX, SHB, NT5C1A, AMBP, WRAP73, BTK, UGT1A1, TCF3, GLB1, KNG1, CPA6, SEMG1, FCGRT,
KRT83

Gene list: hemophilia b
An inherited blood coagulation disease that has_material_basis_in Factor IX deficiency, which makes coagulation much more prolonged. The disease is inherited as an X-linked recessive trait. (Human Disease Ontology, DOID_12259)
